# MRPS34

Organism: Homo sapiens
Source: miEAA, miRTarBase mature

microRNAs (3):
- hsa-miR-155-5p
- hsa-miR-23a-3p
- hsa-miR-26b-5p
